Organism: Mus musculus
Source: Alliance of Genome Resources disease annotations
Evidence codes: IEA electronic annotation

Associated genes (11):
- H2-D1 (histocompatibility 2, D region locus 1): marker via orthology, IEA based on HLA-A (Hsa)
- H2-K1 (histocompatibility 2, K1, K region): marker via orthology, IEA based on HLA-A (Hsa)
- H2-L (histocompatibility 2, D region locus L): marker via orthology, IEA based on HLA-A (Hsa)
- H2-Q1 (histocompatibility 2, Q region locus 1): marker via orthology, IEA based on HLA-A (Hsa)
- H2-Q10 (histocompatibility 2, Q region locus 10): marker via orthology, IEA based on HLA-A (Hsa)
- H2-Q2 (histocompatibility 2, Q region locus 2): marker via orthology, IEA based on HLA-A (Hsa)
- H2-Q4 (histocompatibility 2, Q region locus 4): marker via orthology, IEA based on HLA-A (Hsa)
- H2-Q6 (histocompatibility 2, Q region locus 6): marker via orthology, IEA based on HLA-A (Hsa)
- H2-Q7 (histocompatibility 2, Q region locus 7): marker via orthology, IEA based on HLA-A (Hsa)
- H2-Q8 (histocompatibility 2, Q region locus 8): marker via orthology, IEA based on HLA-A (Hsa)
- H2-T23 (histocompatibility 2, T region locus 23): marker via orthology, IEA based on HLA-A (Hsa)

Disease: Melkersson-Rosenthal syndrome
An idiopathic syndrome characterized by one or more of the following; recurrent orofacial swelling, relapsing facial paralysis, and fissured tongue (lingua plicata). The onset is usually in childhood and relapses are common. Cheilitis granulomatosa is a monosymptomatic variant of this condition. (Dermatol Clin 1996 Apr;14(2):371-9; Magalini & Magalini, Dictionary of Medical Syndromes, 4th ed, p531)
Identifier: DOID:1761
Synonyms: cheilitis granulomatosa; Cheilitis Granulomatosa, Facial Neuropathy, Orofacial Edema; cheilitis granulomatosa of Mescher-Melkersson-Rosenthal; Granulomatous Cheilitis; Macrocheilia, Facial Palsy, Edema; Melkerson Rosenthal Syndrome
Parent terms: is a urticaria; is a facial nerve disease; is a cheilitis; is a syndrome
